Organism: Homo sapiens
Source: ChEA3 tissue library, other lower GI
Content: genes co-expressed with the factor in samples of this tissue

Co-expressed genes (300):
CTD-2535P7.2, PRAMEF4, RP11-1079J22.1, RP11-1324A7.2, RP11-476J6.1, RP11-167P23.4, RP11-547M24.1, RP11-419C19.1, RP11-702C7.2, RP11-548K12.10, RP11-286B5.1, RP11-554D14.5, RP11-12D5.3, MBD3L4, RP11-9G10.1, NDUFB4P9, AKAP8P1, HIGD1AP15, RP4-663N10.2, KRTAP19-7, PRPF19P1, RARRES2P8, RP11-478L17.1, SSU72L1, SSU72L4,
OR7E19P, RP11-25D10.2, MBD3L3, RP11-321E2.13, RP11-432M8.8, RP4-775C13.3, BCRP9, RP11-321E2.8, AP000705.6, OR2T2, CARS1P2, AC000362.1, RP11-447G11.1, TRBV17, MRPL49P2, RP11-554D14.3, RP11-366M4.19, GYG1P2, RP11-432M8.9, SNRPD2P2, AC006262.11, TRBV12-1, RP11-69L16.6, SOD2P1, PRAMEF27,
PRAMEF5, AC093698.4, RP11-698E18.1, TRBV5-7, RP11-548B3.3, OR2T34, HMGN3P1, SCGB1C2, MBD3L2, RP11-373N24.2, RP1-154J13.2, SSU72L6, COX5BP8, GAGE12H, GTF2IP8, KRTAP20-4, RP11-393K19.1, RP11-555K2.2, RP3-406C18.2, TP53TG3GP, RP11-420H19.2, RP11-536C10.26, OR5AW1P, ZYG11AP1, CTD-2533G20.1,
OR7E33P, GNG5B, RP11-351E7.2, TRIM51G, NXNP1, PRAMEF12, OR7H1P, VN1R71P, CT47A7, WFDC9, RP11-265D20.1, RP11-453D21.1, RPL12P45, RP11-587P21.1, RP5-892F13.2, TRBV12-2, RP11-432M8.11, RP11-268G12.2, MRPL45P1, AL022344.2, RP11-322L17.1, TUBB3P2, UBTFL3, MRPS18CP4, RP11-432M8.16,
MARK2P5, OR5AC4P, PDSS1P2, CTB-161J7.2, LONRF2P1, RP1-253B10.1, OR2T11, SUMO2P1, RP11-811I15.1, TRIM49D1, RP11-688H10.1, OR11N1P, SPMIP9, RP11-432M8.17, OR13K1P, CTC-459F4.7, AL355480.2, MRGPRX1, OR2T3, VN1R28P, OR2AS1P, AC002075.3, TRIM53CP, RP11-69L16.3, PRAMEF2,
LEUTX, CTD-2127O16.2, H2BW1, TRIM49C, RP11-560I19.2, TRIM53BP, PRAMEF34P, MAGEC1, IGFL1, RP4-775C13.2, NCOR1P3, TRIM49, HMGA1P7, CRIPTOP7, TRBV7-4, GJA8, FOXR2, RP4-789D17.4, HOXC13, MAGEC2, TRIM53AP, RP5-862P8.3, TRIM43, FLG, CLDN16,
AC009237.17, AC009238.7, PGAM1P1, KRT75, SSX1, AC009237.16, TRBV5-8, IGFL1P1, CDH6, RP11-10E6.1, LRRN4, AC005758.1, H2AC9P, ST13P14, RP11-807H22.6, SOSTDC1, RP11-554D14.4, CTC-534B23.1, AMBN, CTC-432M15.3, ZNF619P1, RP11-548K12.4, TRIM51BP, PPP4R3C, KRT6A,
UPK3B, OR2G6, RP11-529A4.4, SNRPBP1, SLC48A1, AC004006.2, MAGEA11, TGIF2LX, SSX2, SBK2, ZFP64P1, EYA4, PIGCP2, MAGEA12, GTF3AP2, SPOCK2, MTND2P23, FKBP1AP2, OR2AF1P, CTD-2311B13.10, TAF9P3, RP5-1106H14.1, AC009238.8, PRAMEF8, TRBV7-7,
OR10A3, MYL7, RP11-415I12.2, RP11-561N12.2, PDCL2, AHCYP4, HMGN1P17, AC009517.2, RPS15AP18, AC104389.32, RP11-123C21.1, FSCB, KLK5, KLF18, RP5-1158E12.2, RP6-43L17.2, RP11-305F5.2, RP11-301G21.1, RP11-134E15.1, TARDBPP1, TRBV5-4, RP11-746M1.2, PRDM13, AC254944.1, RP1-179P9.3,
WNT10A, CTD-2335O3.2, RP11-252I13.1, RP11-735A19.2, KRT80, GRIN2B, DHFRP1, TRBV12-5, USP17L13, KRTAP12-1, RP1-154J13.3, SLC25A15P4, ABLIM1, RP11-65E10.1, WFDC10A, OR51B8P, AC090774.2, PTGER4P3, SIGLEC30P, ARL2BPP5, FGF18, RP11-466C23.5, OR51M1, CLDN1, RP13-177J6.3,
SLC6A15, SPINT5P, FAT2, SLC38A8, RP11-188I24.1, TBX20, CALHM4, TENT5D, ANKRD1, CTD-2515C13.1, RP1-186E20.1, SSX2B, TRBV7-5, LL0XNC01-138C3.2, SSU72L3, OR14I1, OVOL3, HMGN1P9, GPR45, RGS7, RP11-548K12.7, RP11-548K12.3, LGALS14, PRAMEF7, ATP6V0E1P3,
HAUS6P2, PLK2, MAGEA3, ACTN4, SLC7A5, GAL3ST3, EPHA7, RP11-321E2.10, RP11-718L23.1, RNASEH1P2, SELENOV, TEX36, C13orf42, OR2T32P, CTD-2151A2.2, APLP1, ZIC2, RP11-680E19.2, TRIM43B, RP11-351I24.3, WFDC13, YPEL5P1, ECH1, PSKH2, ATP6V1E1P1

Transcription factor: NKX2-4 (NK2 homeobox 4)
